Penicillium canescens: curated Gene Ontology annotations
Source: UniProt-GOA
Evidence codes: ISS sequence or structural similarity

(2E,6E)-farnesyl diphosphate synthase activity (molecular function, GO:0004337)
- olcC (Geranylgeranyl pyrophosphate synthase olcC): enables, ISS

dimethylallyltranstransferase activity (molecular function, GO:0004161)
- olcC: enables, ISS

geranylgeranyl diphosphate synthase activity (molecular function, GO:0004311)
- olcC: enables, ISS
